PMC10121712-41467 2023 37437 MOESM21 ESM.xlsx-MGnD-Up
Homo sapiens, Enrichr library Rummagene signatures

Study: PMC10121712
Set type: gene sets mined from supplementary tables of open-access papers
Resource: https://rummagene.com/

Labelled up (26):
ALCAM APOE ARG1 AXL CCL2 CCRL2 CFP CLEC7A CSF1 CXCL10 CXCL16 CXCR4 CYBB GAS7 GPNMB GPX3 ITGAX LAG3 LGALS3 MSR1 MYOF SIGLEC1 SIGLEC24P SIGLECL1 SPP1
TLR2
